Organism: Homo sapiens
Source: Enrichr library Virus-Host PPI P-HIPSTer 2020
Set type: human proteins that interact, or are predicted to interact, with a virus or viral protein
Resource: http://phipster.org/

Genes (55):
AP2A1 APP ARHGEF4 ATM B2M BRCA1 CD8A CDK2 CSNK2A1 CTNNB1 EGFR ENO1 ERBB2 ERBB3 EZR FN1 GRB2 GRK2 HLA-A HSPA5 IGSF8 ITGA4 KIR3DS1 LGALS1 LILRB1
LILRB2 MSN NFKB1 NPM1 PIK3R1 PSMB6 PSMB9 RELA SFN SQSTM1 SRC STAT1 STAT3 SUMO1 SUMO2 TARS1 TERF1 TERF2 THBS1 TRIB3 TRIM21 UBC UBD VCAM1 YWHAB
YWHAE YWHAG YWHAH YWHAQ YWHAZ

Gene list: Norovirus Hu/GII.4/SGU-110421/KOR/2011 VP1
